negative regulation of secretion by cell (GO:1903531)
Mus musculus, miEAA, GO Annotations indirect mature

microRNAs (16):
mmu-miR-290a-5p, mmu-miR-181a-5p, mmu-miR-298-5p, mmu-miR-124-3p, mmu-miR-10b-5p, mmu-miR-340-5p, mmu-miR-709, mmu-miR-3089-5p, mmu-miR-339-5p, mmu-miR-292a-5p, mmu-miR-9-5p, mmu-miR-5135, mmu-miR-10a-5p, mmu-miR-804, mmu-miR-1195, mmu-miR-665-3p
